DNA topoisomerase II beta (TOP2B)
Therapeutic Target Database, successful target

Gene: TOP2B
Synonyms: Topo IIbeta; TOP2beta; TOP2B
Class: ATP-hydrolyzing DNA topoisomerase
EC number: EC 5.6.2.3
Function: Control of topological states of DNA by transient breakage and subsequent rejoining of DNA strands. Topoisomerase II makes double-strand breaks.

Drugs by highest clinical status
Approved: Dexrazoxane (inhibitor)
Phase 1: XK-469 (modulator); XB-947 (modulator)
Terminated: A-62176 (inhibitor)
Investigative: 3'-THIO-THYMIDINE-5'-PHOSPHATE (inhibitor); AMP-PNP (inhibitor)
